Pseudomonas phage PaP1: curated Gene Ontology annotations
Source: UniProt-GOA
Evidence codes: IDA direct assay

DNA polymerase activity (molecular function, GO:0034061)
- PaP1_gp090 (DNA-directed DNA polymerase family A palm domain-containing protein): enables, IDA PMID:27052734
